# Plasma thromboplastin antecedent deficiency

Organism: Homo sapiens
Source: Enrichr library Rare Diseases AutoRIF Gene Lists
Set type: genes associated with a disease
Resource: https://amp.pharm.mssm.edu/geneshot/

Genes (322):
A1BG, ABO, ACE, ADAM10, ADAM17, ADIPOR1, ADIPOR2, AGA, AGRP, AGT, ALB, ALDH1A1, ALG9, ANXA1, ANXA6, APC, APOA4, APOE, APOH, ARC, ATF3, ATF4, ATN1, BAD, BAX,
BAZ1B, BBC3, BCL2L11, BCR, BDNF, BLM, BMI1, BMP2, BMPR1A, BRCA1, BTG2, BTLA, C1QBP, C1R, C1S, C2, C3, C4B, C5, C6, C9, CA2, CAPS, CAPS2, CASP1,
CASP3, CASP8, CBL, CBS, CCK, CCL2, CCR3, CCR5, CCS, CD14, CD2, CD27, CD38, CD4, CD40, CD44, CD52, CD68, CDKN1A, CDKN1B, CDNF, COL11A2, COL18A1, CORT, CR2,
CRP, CTRL, CXCL16, CXCR4, CYB5B, CYP11A1, CYP11B2, DDIT4, DIO1, DIO2, DNAJB1, DNM1L, DNMT3B, E2F1, EBF1, EEF1A1, EGF, EGFR, EGR2, EIF2A, EIF2S1, ELK4, ELP1, ENO3, F10,
F11, F11R, F12, F2, F3, F5, F7, F8, F9, FADD, FAS, FDX1, FDXR, FGF2, FGFR4, FKBP8, FOS, FOXO3, FOXP3, G6PD, GAB1, GADD45A, GAL, GAN, GATA1,
GATA3, GATC, GBA1, GCKR, GCLC, GDF15, GFAP, GHRH, GNLY, GPX1, GPX3, GRB2, GSN, GSS, HBB, HBD, HBM, HDC, HEBP1, HES5, HGF, HHEX, HIF1A, HIRA, HLA-DQA1,
HMOX1, HOXB1, HOXB5, HOXD4, HP, HSD11B1, HSD3B1, HSPA1A, HTRA1, IBSP, ICAM1, ICOS, IDE, IGF1R, IL10, IL17C, IL18, IL6, INA, INS, IRF3, IRGM, ITCH, JAK2, KDM6B,
KDR, KIN, KLF4, KNG1, LARS1, LDLR, LIF, LIPA, MAG, MAL, MANF, MARCO, MBP, MIA, MPO, MSC, MSX2, MTHFR, MYC, MYH11, NAPA, NARF, NDRG1, NFATC1, NFE2,
NFE2L2, NFIA, NGF, NKX2-1, NKX6-1, NMS, NOD2, NODAL, NOS2, NOS3, NR2F2, NR4A2, NRP2, NSF, OGG1, OLIG2, OSCAR, PARP1, PAX3, PAX5, PAX6, PAX8, PCGF2, PCGF6, PCNA,
PDX1, PIP, PLA2G4A, PLAT, PLG, PLK3, PLP1, POLL, POMC, POR, PRC1, PRDX3, PROCR, PSD, PTEN, PTGES, PTGS2, PTH, PTN, PTPN2, PTPRC, RBPJ, REL, RELA, REN,
RHD, RHO, RIPK1, RPL29, RUNX2, SERPINA1, SERPINA5, SERPINC1, SERPING1, SHC1, SIM1, SIRT1, SIRT7, SLC22A17, SLC6A2, SLITRK5, SMAD1, SMAD2, SMAD5, SOCS1, SOD1, SOD2, SOST, SOX2, SPAG5,
SPARC, SRC, SRXN1, STAR, STAT1, STAT3, STAT4, STAT6, STH, STMN3, SVOP, TAT, TBX21, TCF4, TCF7L2, TF, TFPI, TG, TGFB1, THRA, TIPE2, TLR4, TNF, TNFRSF11B, TNFRSF14,
TNFSF11, TP53, TP63, TRADD, TRAF2, TRH, TRIM2, TRPC6, TSC22D3, TTPA, TWIST1, TXNRD1, TYR, VEGFA, VHL, VIL1, VIP, VWF, WNT4, WNT7A, WT1, XDH
